GO term: heart contraction
Species: Drosophila melanogaster
Database: Gene Ontology annotations
Description: The multicellular organismal process in which the heart decreases in volume in a characteristic way to propel blood through the body.
Identifier: GO:0060047
Synonyms: heart beating
Parent terms: is a heart process; part of blood circulation
Child terms with annotated genes: cardiac muscle contraction (1)
Aspect: biological process
Evidence codes: IBA biological aspect of ancestor; IMP mutant phenotype

Genes annotated directly (5):
- pnr (pannier): involved in, IMP PMID:19494035
- Scgdelta (Sarcoglycan delta): involved in, IMP PMID:17855453; IBA
- SERCA (Sarco/endoplasmic reticulum Ca(2+)-ATPase): involved in, IMP PMID:24098595
- RyR (Ryanodine receptor): involved in, IMP PMID:24098595
- wupA (wings up A): involved in, IMP PMID:24098595

Further genes annotated to more specific terms (1):
KCNQ
